Organism: Homo sapiens
Source: GenCC gene-disease validity submissions

Genes (1):
- PEX10 (peroxisomal biogenesis factor 10): moderate (autosomal recessive, Ambry Genetics); strong (autosomal recessive, Labcorp Genetics (formerly Invitae)) PMID:9683594 PMID:10862081; definitive (autosomal recessive, G2P)

Disease: peroxisome biogenesis disorder 6B
Identifier: MONDO:0013937
